GO term: negative regulation of protein localization to mitochondrion
Species: Rattus norvegicus
Database: Gene Ontology annotations
Description: Any process that stops, prevents or reduces the frequency, rate or extent of protein localization to mitochondrion.
Identifier: GO:1903748
Parent terms: is a regulation of protein localization to mitochondrion; is a negative regulation of protein localization
Regulates: negatively regulates protein localization to mitochondrion
Aspect: biological process
Evidence codes: IDA direct assay; IEA electronic annotation; IMP mutant phenotype; ISO sequence orthology; ISS sequence or structural similarity

Genes annotated directly (10):
- Nol3 (nucleolar protein 3): involved in, IDA PMID:16639714
- Bag3 (BAG cochaperone 3): involved in, IMP PMID:21561597
- Siah3 (siah E3 ubiquitin protein ligase family member 3): involved in, ISO
- Bag4 (BAG cochaperone 4): involved in, ISO
- Sirt4 (sirtuin 4): involved in, IMP PMID:24029877
- C8h11orf65 (similar to human chromosome 11 open reading frame 65): involved in, ISS; ISO
- Lrrk2 (leucine-rich repeat kinase 2): involved in, IEA; ISO
- Dnaja1 (DnaJ heat shock protein family (Hsp40) member A1): involved in, IEA; ISO
- Mapt (microtubule-associated protein tau): involved in, ISO
- Hsph1 (heat shock protein family H (Hsp110) member 1): acts upstream of or within, ISO
